Organism: Mus musculus
Source: miEAA, NPInter mature

microRNAs (11):
- mmu-miR-449b
- mmu-miR-449c-5p
- mmu-miR-876-5p
- mmu-miR-137-3p
- mmu-miR-682
- mmu-miR-370-3p
- mmu-miR-140-5p
- mmu-miR-34c-5p
- mmu-miR-93-5p
- mmu-miR-449a-5p
- mmu-miR-34b-5p

microRNA set: NONMMUG022274
